Relations of Homo sapiens PRCD in curated interaction databases, through Pathway Commons

PRCD interacts with CTBP2 (BioGRID) [PMID 30585266].